Organism: Caenorhabditis elegans
Source: WormEnrichr library Anatomic Associations WormBase 2018
Set type: genes associated with an anatomical structure

Genes (13):
vab-8, unc-17, flp-12, lim-4, unc-42, ceh-24, unc-9, cog-1, unc-7, sox-3, npr-1, efn-2, cho-1

Gene set: SMB(WBbt:0005355)
